# Ccl9

Organism: Mus musculus
Source: miEAA, miRTarBase mature

microRNAs (14):
- mmu-miR-27b-3p
- mmu-miR-665-3p
- mmu-miR-214-3p
- mmu-miR-673-5p
- mmu-miR-339-5p
- mmu-miR-1192
- mmu-miR-3473c
- mmu-miR-495-3p
- mmu-miR-3086-3p
- mmu-miR-10b-5p
- mmu-miR-706
- mmu-miR-27a-3p
- mmu-miR-10a-5p
- mmu-miR-761
